EPB41L2
Homo sapiens, miEAA, miRTarBase mature

microRNAs (8):
- hsa-miR-1-3p
- hsa-miR-10a-5p
- hsa-miR-1229-3p
- hsa-miR-155-5p
- hsa-miR-17-5p
- hsa-miR-222-3p
- hsa-miR-331-3p
- hsa-miR-34a-5p
